Set: hypospadias
Species: Homo sapiens
Database: Harmonizome dataset GAD Gene-Disease Associations
Description: A physical disorder characterized by an abnormally placed urethral opening on the underside of the penis or on the perineum. (Human Disease Ontology, DOID_10892)
Set type: disease
Association: gene-disease associations curated from genetic association studies
Measurement: genetic association by data aggregation from genome-wide association and other genetic association studies

Genes (16):
SOX9, AR, WT1, CYP1A1, HSD17B3, HSD3B2, ESR2, MAMLD1, GSTM1, SRD5A2, SRY, ESR1, GSTT1, ATF3, AKR1B1, DGKK
